Organism: Schizosaccharomyces pombe
Source: Gene Ontology annotations
Aspect: cellular component
Evidence codes: EXP inferred from experiment; IBA biological aspect of ancestor; IEA electronic annotation; ISO sequence orthology; ISS sequence or structural similarity

Genes annotated directly (6):
- thc1 (protein Thc1): part of, EXP PMID:37403782
- mpp10 (U3 snoRNP-associated protein Mpp1): part of, IEA; ISO
- bmc1 (Bin3 family regulator): part of, EXP PMID:37403782
- naf1 (snoRNP assembly factor Naf1): part of, IEA; IBA
- pof8 (LARP7 family RNA-binding protein Pof8/Lar7): part of, EXP PMID:37403782
- lsm6 (U6 snRNP-associated protein Lsm6): part of, IBA

Genes annotated directly: part of, ISS (4):
- lsm5 (U6 snRNP-associated protein Lsm5)
- rpf2 (Brix domain-containing protein Rpf2)
- rpf1 (Brix domain-containing protein Rpf1)
- nhp2 (box H/ACA snoRNP complex subunit Nhp2)

Genes annotated directly: part of, ISO (5):
utp16, lcp5, utp7, utp6, pwp2

Further genes annotated to more specific terms (20):
- pop100 (Rnase P/MRP subunit)
- snu13 (U3 snoRNP-associated protein Snu13)
- pop4 (Rnase P/MRP subunit)
- nop58 (U3 snoRNP protein Nop58)
- pop6 (protein Pop6)
- rpp40 (Rnase P subunit)
- cbf5 (pseudouridylate synthase Cbf5)
- pop8 (RNase P and RNase MRP subunit Pop8)
- rpp1 (RNA-binding RNA processing protein Rpp1)
- rpl701 (RNase MRP subunit, ribosomal protein L7-like Rpl701)
- gar1 (H/ACA snoRNP pseudouridylase subunit Gar1)
- nop10 (snoRNP complex protein)
- pop7 (Rnase P/MRP subunit Pop7)
- SPOM_SPBC4.02C (rRNA methyltransferase)
- rmp1 (ribonuclease MRP complex subunit)
- rpp21 (RNase MRP subunit)
- pop5 (Rnase P/MRP subunit Pop5)
- fib1 (fibrillarin)
- pop23 (Rnase P/MRP subunit)
- nop56 (U3 snoRNP protein Nop56)

GO term: sno(s)RNA-containing ribonucleoprotein complex
A ribonucleoprotein complex that contains an RNA molecule of the snoRNA family and associated proteins. Many are involved in a step of processing of rRNA molecules: cleavage, 2'-O-methylation, or pseudouridylation, but other RNA types can be targets as well. The majority fall into one of two classes, box C/D type or box H/ACA type, which are conserved across eukaryotes and archaea. Other members include the telomerase RNA and the ribonuclease MRP RNA.
Identifier: GO:0005732
Parent terms: is a ribonucleoprotein complex
Child terms with annotated genes: ribonuclease MRP complex (12); box H/ACA RNP complex (4); box C/D RNP complex (5)
